Disease: acquired immunodeficiency syndrome
Species: Drosophila melanogaster
Database: Alliance of Genome Resources disease annotations
Description: A Human immunodeficiency virus infectious disease that results in reduction in the numbers of CD4-bearing helper T cells below 200 per microliter of blood or 14% of all lymphocytes thereby rendering the subject highly vulnerable to life-threatening infections and cancers, has material basis in Human immunodeficiency virus 1 (Lentivirus humimdef1) or Human immunodeficiency virus 2 (Lentivirus humimdef2), which are transmitted by sexual contact, transmitted by transfer of blood, semen, vaginal fluid, pre-ejaculate, or breast milk, transmitted by congenital method, and transmitted by contaminated needles. Opportunistic infections are common in people with AIDS.
Identifier: DOID:635
Synonyms: acquired immune deficiency; Acquired Immune Deficiency Syndrome; Acquired Immuno Deficiency Syndrome; Acquired Immunodeficiency Syndromes; acquired immuno-deficiency syndromes; acquired immunologic deficiency syndrome
Parent terms: is a human immunodeficiency virus infectious disease; is a Slow Virus Diseases
Evidence codes: IEA electronic annotation

Associated genes (10):
- CG10226 (uncharacterized protein): implicated via orthology, IEA based on ABCB1 (Hsa)
- CG14866 (uncharacterized protein): implicated via orthology, IEA based on CD209 (Hsa)
- lectin-24A (lectin-24A): implicated via orthology, IEA based on CD209 (Hsa)
- lectin-46Cb (lectin-46Cb): implicated via orthology, IEA based on CD209 (Hsa)
- Mdr49 (Multi drug resistance 49): implicated via orthology, IEA based on ABCB1 (Hsa)
- Mdr50 (Multi drug resistance 50): implicated via orthology, IEA based on ABCB1 (Hsa)
- Mdr65 (Multi drug resistance 65): implicated via orthology, IEA based on ABCB1 (Hsa)
- RhoGAP92B (Rho GTPase activating protein at 92B): implicated via orthology, IEA based on ARHGAP44 (Hsa)
- tfc (triforce): implicated via orthology, IEA based on CD209 (Hsa)
- Xpd (Xeroderma pigmentosum D): implicated via orthology, IEA based on ERCC2 (Hsa)
